# Gastric Diffuse Large B-Cell Lymphoma

Organism: Homo sapiens
Source: DisGeNET, all sources
Class: Neoplastic Process

Score below 0.1, mostly text-mined (8):
FAS, BCL3, BCL6, CDH1, GML, BCL10, TNFSF13B, FOXP1

UMLS: C1335483
